Organism: Macaca mulatta
Source: Gene Ontology annotations
Aspect: molecular function
Evidence codes: IEA electronic annotation

Genes annotated directly (1):
- SLC32A1 (solute carrier family 32 member 1): enables, IEA

GO term: glycine:proton antiporter activity
Enables the transfer of a solute or solutes from one side of a membrane to the other according to the reaction: glycine(out) + H+(in) = glycine(in) + H+(out).
Identifier: GO:0140799
Parent terms: is a proton transmembrane transporter activity; is a glycine transmembrane transporter activity; is a amino acid:monoatomic cation antiporter activity
